Organism: Caenorhabditis elegans
Source: WormEnrichr library GO Biological Process 2018
Set type: genes annotated to a Gene Ontology biological process

Genes (29):
Y50D4B.4 W04G5.4 C33G3.4 rnst-2 mtr-4 png-1 F35F10.1 crn-4 ppt-1 skih-2 C17D12.3 dcr-1 C08F8.2 eri-1 txt-11 pnpt-1 cul-3 C04E12.4 C17B7.5 otpl-2 dcs-1 C04E12.5 tsn-1 dis-3 W04G5.5
disl-2 mel-26 ZK1053.7 cps-6

Gene set: cellular macromolecule catabolic process (GO:0044265)
